# PMC9307778-41467 2022 31919 MOESM8 ESM.xlsx-CRISPRI SCREEN FDR0 1 SE Down-Unnamed 9

Organism: Homo sapiens
Source: Enrichr library Rummagene signatures
Set type: gene sets mined from supplementary tables of open-access papers
Resource: https://rummagene.com/

Labelled down (19):
ATAD3A, ATAD3B, ATAD3C, CREBL2, CXCL10, FABP5, FABP5P3, GDF15, MPV17L2, OTULINL, PADI2, PDLIM2, PTHLH, RASD1, SAA1, SAA2, SAMD12, SLC35A1, TOM1

Study: PMC9307778
